# TG(18:1(11Z)/20:5(5Z,8Z,11Z,14Z,17Z)/18:1(9Z))

Organism: Homo sapiens
Source: Harmonizome dataset HMDB Metabolites of Enzymes
Set type: metabolite
Association: protein-metabolite associations by manual literature curation
Measurement: association by literature curation

Genes (34):
- PNLIPRP2 (pancreatic lipase related protein 2 (gene/pseudogene))
- LIPF (lipase F, gastric type)
- LIPC (lipase C, hepatic type)
- MGLL (monoglyceride lipase)
- APOC3 (apolipoprotein C3)
- CEL (carboxyl ester lipase)
- MTTP (microsomal triglyceride transfer protein)
- PNLIPRP1 (pancreatic lipase related protein 1)
- MOGAT2 (monoacylglycerol O-acyltransferase 2)
- PNPLA3 (patatin like domain 3, 1-acylglycerol-3-phosphate O-acyltransferase)
- PNLIP (pancreatic lipase)
- CPT2 (carnitine palmitoyltransferase 2)
- APOA5 (apolipoprotein A5)
- DGAT2 (diacylglycerol O-acyltransferase 2)
- CPT1B (carnitine palmitoyltransferase 1B)
- MOGAT3 (monoacylglycerol O-acyltransferase 3)
- LPL (lipoprotein lipase)
- DGAT1 (diacylglycerol O-acyltransferase 1)
- P4HB (prolyl 4-hydroxylase subunit beta)
- APOA4 (apolipoprotein A4)
- LIPA (lipase A, lysosomal acid type)
- PLB1 (phospholipase B1)
- APOB (apolipoprotein B)
- CETP (cholesteryl ester transfer protein)
- PNPLA4 (patatin like domain 4, phospholipase and triacylglycerol lipase)
- CES1 (carboxylesterase 1)
- APOE (apolipoprotein E)
- LIPG (lipase G, endothelial type)
- APOA1 (apolipoprotein A1)
- SLC27A1 (solute carrier family 27 member 1)
- MOGAT1 (monoacylglycerol O-acyltransferase 1)
- CD36 (CD36 molecule (CD36 blood group))
- CPT1A (carnitine palmitoyltransferase 1A)
- LIPE (lipase E, hormone sensitive type)

Link: http://www.hmdb.ca/metabolites/HMDB49619
